# recycling endosome

Organism: Canis lupus familiaris
Source: Gene Ontology annotations
Aspect: cellular component
Evidence codes: IBA biological aspect of ancestor; IDA direct assay; IEA electronic annotation; IMP mutant phenotype; ISS sequence or structural similarity

An organelle consisting of a network of tubules that functions in targeting molecules, such as receptors transporters and lipids, to the plasma membrane.

Genes annotated directly (13):
- ABCB11 (ATP binding cassette subfamily B member 11): located in, ISS
- ACKR3 (atypical chemokine receptor 3): located in, ISS; IEA
- APP (amyloid beta precursor protein): located in, ISS
- CLN3 (CLN3 lysosomal/endosomal transmembrane protein, battenin): located in, IEA; ISS
- COMMD1 (copper metabolism domain containing 1): located in, ISS; IEA
- RAB10 (RAB10, member RAS oncogene family): is active in, IBA | located in, IDA PMID:17132146; IEA
- RAB11A (RAB11A, member RAS oncogene family): located in, IMP PMID:16380373; ISS; IEA
- RAB13 (RAB13, member RAS oncogene family): located in, IDA PMID:18094055; ISS
- RAB25 (RAB25, member RAS oncogene family): is active in, IBA
- SLC1A1 (solute carrier family 1 member 1): is active in, IEA | located in, IEA
- TBC1D12 (TBC1 domain family member 12): is active in, IBA
- TPP1 (tripeptidyl peptidase 1): located in, IEA; ISS
- VPS52 (VPS52 subunit of GARP complex): located in, ISS; IEA

Genes annotated directly: located in, IEA (67):
TFRC, TBC1D17, DYNC1I1, SYT11, RAP2B, PLA2G3, BACE1, LAMP5, LZTR1, STX8, SORL1, GPR161, PLEKHA3, SLC31A1, TMEM230, TNF, RAB11FIP3, OPTN, A0A8I3P9Q7, GRIA1, CFTR, SLC9B2, RAP2A, VPS33B, LDLRAP1,
RABGEF1, MICALL2, GPER1, ARFGEF2, VPS16, MCOLN2, LOC119867035, AMOTL2, TMUB1, RAB17, UNC13D, CLCN4, SLC30A10, SLC11A2, ACKR1, VPS50, RNF11, VPS53, SGK3, RAB11FIP5, LMTK2, AQP2, QTRT1, RAP2C, ITGB1,
RAB29, TUBG1, TUBGCP4, SNX32, SH3TC2, MELTF, LOC477072, PLEKHJ1, MCTP1, RABEP1, FER1L6, WIPF3, RELCH, VPS51, RAB11FIP1, ARHGAP44, ENTR1

Genes annotated directly: is active in, IBA | located in, IEA (19):
- WASHC1 (WASH complex subunit 1)
- FCHSD2 (FCH and double SH3 domains 2)
- FCHSD1 (FCH and double SH3 domains 1)
- PHETA1 (PH domain containing endocytic trafficking adaptor 1)
- RAB4B (RAB4B, member RAS oncogene family)
- LTF (lactotransferrin)
- RAB14 (RAB14, member RAS oncogene family)
- ATP11A (ATPase phospholipid transporting 11A)
- DENND6A (DENN domain containing 6A)
- SLC9A9 (solute carrier family 9 member A9)
- CD22 (CD22 molecule)
- DENND6B (DENN domain containing 6B)
- ATP11B (ATPase phospholipid transporting 11B (putative))
- REP15 (RAB15 effector protein)
- RASSF9 (Ras association domain family member 9)
- ATP11C (ATPase phospholipid transporting 11C)
- SLC9A6 (solute carrier family 9 member A6)
- SLC9A7 (solute carrier family 9 member A7)
- PHETA2 (PH domain containing endocytic trafficking adaptor 2)

Further genes annotated to more specific terms (51):
ABHD17B, ABHD17C, ACAP1, ADAMTS9, AKAP5, AP3M1, ATG9A, ATP13A3, CLIP3, EHD1, EHD2, EHD3, EHD4, EIPR1, GRIPAP1, INPP4A, LOC100686869, LOC102152274, MICALL1, NDRG1, NEU3, NSG1, NTRK1, PACSIN2, PDLIM4,
RAB11B, RAB11FIP2, RAB11FIP4, RAB12, RAB8A, SCAMP1, SCAMP2, SCAMP3, SCAMP4, SCAMP5, SLC26A7, SLC36A2, SLC39A4, SLC9A3, SLC9A5, SNX18, SNX27, SORCS2, STX11, STX12, SYT5, TPCN1, VPS26B, VTI1B, WIPI1,
ZFYVE27

Identifier: GO:0055037
Synonyms: endosomal recycling compartment
Parent terms: is a endosome
Child terms with annotated genes: recycling endosome membrane (66); peri-centrosomal recycling endosome (1); postsynaptic recycling endosome (8); EARP complex (5)
